# collagen fibril binding (GO:0098633)

Organism: Homo sapiens
Source: miEAA, GO Annotations indirect mature

microRNAs (1):
- hsa-miR-1301-3p
